Organism: Mus musculus
Source: MSigDB 2026.2.Mm, GO cellular component

Members (5):
Thbs1, Comp, Thbs2, Thbs3, Thbs4

Set: GOCC_THROMBOSPONDIN_COMPLEX
thrombospondin complex
Exact source: GO:1990341
